Organism: Homo sapiens
Source: Gene Ontology annotations
Aspect: biological process
Further genes annotated only to more specific terms: 391
Evidence codes: IBA biological aspect of ancestor; IC inferred by curator; IDA direct assay; IEA electronic annotation; IGI genetic interaction; IMP mutant phenotype; IPI physical interaction; ISS sequence or structural similarity; NAS non-traceable author statement; TAS traceable author statement

Genes annotated directly (237):
- ACHE: involved in, IDA PMID:15454088
- ACTN2: involved in, TAS PMID:10656685
- ADAM17: involved in, IDA PMID:14970227
- ADAM9: involved in, IMP PMID:11162558; IMP PMID:17704059
- ADGRB1: involved in, TAS PMID:9647739
- ADGRE1: involved in, TAS PMID:7601460
- ADGRE2: involved in, IMP PMID:12829604; IEA
- ADGRE5: involved in, TAS PMID:7636245; IEA
- ADGRG1: involved in, TAS PMID:10049584; IDA PMID:15674329; IDA PMID:27068534
- AFDN: involved in, TAS PMID:10856295
- AGGF1: involved in, IDA PMID:14961121
- ALCAM: involved in, TAS PMID:7760007; ISS; IBA
- AMBN: involved in, ISS; IBA
- AMBP: involved in, NAS PMID:9570066
- AMELX: involved in, IEA; ISS PMID:1734713
- ANOS1: involved in, TAS PMID:1913827; TAS PMID:1922361
- AOC3: involved in, IDA PMID:9653080
- APBA1: involved in, TAS PMID:9753324
- APC: involved in, NAS PMID:8259518
- ARF6: involved in, TAS PMID:10036235
- ARHGAP5: involved in, TAS PMID:8537347
- ARVCF: involved in, TAS PMID:9126485
- ASTL: involved in, IEA; ISS PMID:22206759
- ATP2A2: involved in, TAS PMID:10080178
- AZGP1 (alpha-2-glycoprotein 1, zinc-binding): involved in, IDA PMID:9813179
- BCAM: involved in, IDA PMID:15975931; TAS PMID:7954395; IBA
- BCAR1: involved in, NAS PMID:12432078
- BGLAP: involved in, NAS PMID:12202187
- CAPN15: involved in, IDA PMID:41380969
- CASK: involved in, TAS PMID:9660868
- CCL11: involved in, TAS PMID:10201960
- CCL2: involved in, TAS PMID:10198043
- CCL4: involved in, TAS PMID:10929056
- CCR1: involved in, TAS PMID:10910894
- CCR3: involved in, TAS PMID:10201960
- CCR8: involved in, TAS PMID:10910894
- CD151: involved in, NAS PMID:9602068
- CD164: acts upstream of or within, IDA PMID:10491205 | involved in, TAS PMID:9763543
- CD177: involved in, IMP PMID:28807980
- CD22: involved in, NAS PMID:7925291
- CD226: involved in, TAS PMID:8673704
- CD33: involved in, NAS PMID:10611343; IBA
- CD36: involved in, TAS PMID:2468670
- CD44: involved in, IDA PMID:19703720; IEA; IBA
- CD72: involved in, TAS PMID:1711157
- CD9: involved in, IDA PMID:7511626
- CD96: involved in, TAS PMID:1313846
- CDH11: involved in, TAS PMID:8163513; IEA
- CDH15: involved in, TAS PMID:9545347; IEA
- CDH16: involved in, TAS PMID:9721215; IEA
- CDH17: involved in, TAS PMID:8153632; IEA
- CDH2: involved in, TAS PMID:2384753; IEA
- CDH3: involved in, TAS PMID:2793940; IEA
- CDH4: involved in, TAS PMID:2059658; IEA
- CDH6: involved in, TAS PMID:7743525; IEA
- CDH8: involved in, TAS PMID:2059658; IEA
- CDHR5 (cadherin related family member 5): involved in, IEA; ISS
- CDON: involved in, TAS PMID:9214393
- CDSN: involved in, TAS PMID:9395522
- CERCAM: acts upstream of or within, IDA PMID:10608765
- CHL1: involved in, TAS PMID:9799093
- CHST10 (carbohydrate sulfotransferase 10): involved in, TAS PMID:9478973
- CHST4: involved in, TAS PMID:10330415
- CIB1: involved in, TAS PMID:9030514
- CLDN10: involved in, TAS PMID:10508613
- CLEC4A: involved in, TAS PMID:10438934
- CLSTN1: involved in, TAS PMID:17332754
- CNTN1 (contactin 1): involved in, NAS PMID:7959734
- CNTN2: involved in, NAS PMID:8425542
- CNTN6: involved in, TAS PMID:9486763
- COL16A1: involved in, IDA PMID:16754661
- COL19A1: involved in, NAS PMID:7775380
- COL5A1 (collagen type V alpha 1 chain): involved in, IMP PMID:18305566; IBA
- COL7A1: involved in, NAS PMID:29853175
- CRK: involved in, NAS PMID:12432078
- CTNNA1: involved in, NAS PMID:8323564; IEA
- CTNNB1: involved in, IMP PMID:19101069; IEA
- CTNND2: involved in, TAS PMID:9223106
- CX3CL1: involved in, IPI with UniProtKB:Q9Z0D9 (happens during circulatory system process) PMID:10187784
- CX3CR1: involved in, TAS PMID:10754298; IDA PMID:9782118; IEA; ISS (happens during circulatory system process)
- CXCL12: involved in, TAS PMID:10198043
- CXCR3: involved in, TAS PMID:10942362
- DDR1 (discoidin domain receptor tyrosine kinase 1): involved in, TAS PMID:8302582
- DDR2: involved in, TAS PMID:9659899
- DGCR6: involved in, TAS PMID:8733130
- DSC2: involved in, TAS PMID:2037591; IEA
- DSC3: involved in, TAS PMID:7929347; IEA
- DSCAM: involved in, TAS PMID:9426258
- DSG2 (desmoglein 2): involved in, IDA PMID:17559062; IEA
- EFNB1: involved in, TAS PMID:8798744
- EFNB2: involved in, IDA PMID:12734395
- EMILIN1: involved in, TAS PMID:10358019
- EMP2: involved in, IDA PMID:19494199; IBA
- ENTPD1: involved in, NAS PMID:7930580
- EPHB4 (EPH receptor B4): involved in, IDA PMID:12734395
- FAT1: involved in, TAS PMID:8586420; IEA
- FERMT1: involved in, IDA PMID:17012746; IGI with FERMT2 (occurs in keratinocyte) PMID:21356350
- FERMT2: acts upstream of or within, IGI with FERMT1 (occurs in keratinocyte) PMID:21356350; IMP (occurs in trophoblast cell) PMID:30382829
- FEZ1: involved in, TAS PMID:9096408
- FLG2: involved in, IMP PMID:29758285
- FLOT2: involved in, NAS PMID:8051082
- FN1: involved in, NAS PMID:1423622
- FPR2: involved in, TAS PMID:9054386
- FREM2: involved in, IMP PMID:29688405
- FREM3: involved in, NAS (occurs in epithelium) PMID:18661360
- GP1BA: acts upstream of or within, IDA PMID:9410473 | involved in, NAS PMID:7690959
- GP5: involved in, NAS PMID:7690959
- GP9: involved in, NAS PMID:2771955
- GRHL2: involved in, IMP PMID:25152456
- HABP2: involved in, TAS PMID:8827452
- HAS1: involved in, TAS PMID:8798544
- HCK: involved in, TAS PMID:18538446
- IBSP: involved in, IEA; ISS
- ICAM1: involved in, IDA PMID:16809613; IEA
- IGFBP7: involved in, IDA PMID:8117260
- IL2: involved in, TAS PMID:10929056
- IL32: involved in, TAS PMID:1729377
- INPPL1: involved in, TAS PMID:15668240
- ISLR: involved in, TAS PMID:9325048
- ITGA11: involved in, TAS PMID:10486209; IEA
- ITGA2: involved in, TAS PMID:10201960; TAS PMID:10942362; IEA
- ITGA5 (integrin subunit alpha 5): involved in, IDA PMID:19703720; TAS PMID:2454952; IEA
- ITGA9: acts upstream of or within, IGI with UniProtKB:Q60718 PMID:21060781 | involved in, TAS PMID:8245132; IEA
- ITGAL: involved in, NAS PMID:2537322; NAS PMID:8103515; IEA
- ITGAM: involved in, TAS PMID:2563162; IEA
- ITGAV: involved in, IDA PMID:10218736; IEA
- ITGAX: involved in, TAS PMID:2303426; IEA
- ITGB1: involved in, IDA PMID:19703720
- ITGB2: involved in, TAS PMID:1694220; IDA PMID:19703720
- ITGB3: involved in, TAS PMID:10429193; TAS PMID:2452834
- ITGB3BP: involved in, TAS PMID:7593198
- ITGB4: involved in, NAS PMID:2311577; IEA
- ITGB6: involved in, TAS PMID:2365683
- ITGB7: involved in, TAS PMID:2040616; IEA
- ITGB8: involved in, TAS PMID:1918072; IEA
- ITGBL1 (integrin subunit beta like 1): involved in, TAS PMID:10051402; IEA
- IZUMO1: involved in, IC PMID:15759005
- JAK2: involved in, IDA PMID:23160466
- KIRREL2: involved in, NAS PMID:12837264
- L1CAM: involved in, NAS PMID:7920659
- LAMA5: involved in, IDA PMID:15975931
- LAMB1: involved in, TAS PMID:14557481
- LAMC1: involved in, IDA PMID:15159456
- LGALS4: involved in, TAS PMID:9162064
- LPXN: involved in, NAS PMID:9565592
- LRRN2: involved in, TAS PMID:9662332
- LY6D (lymphocyte antigen 6 family member D): involved in, TAS PMID:7790363
- MADCAM1: involved in, TAS PMID:8502297; IEA
- MAEA: involved in, IDA PMID:9763581
- MAG: involved in, ISS; IBA; IEA
- MAGI1: involved in, TAS PMID:9647739
- MCAM: involved in, TAS PMID:8378324; IBA
- MMRN1: involved in, TAS PMID:9189649; IEA
- MMRN2: involved in, NAS PMID:22020326
- MSLN: involved in, NAS PMID:8552591
- MTSS1: involved in, NAS PMID:12570871
- MUC16: involved in, NAS PMID:14676194
- NCAM1: involved in, NAS PMID:10770948; IEA
- NECTIN1: involved in, NAS PMID:12764381
- NEDD9: involved in, NAS PMID:9584194
- NEO1: involved in, NAS PMID:9169140
- NID2: involved in, TAS PMID:9733643
- NINJ1: involved in, IDA PMID:33028854; TAS PMID:9261151; IEA; IBA
- NME2: involved in, TAS PMID:11919189
- NRP2: involved in, NAS PMID:11112349
- NTM: involved in, NAS PMID:7891157
- OPCML: involved in, TAS PMID:7721093
- PCDHA1: involved in, TAS PMID:10380929; IEA; IBA
- PCDHA10: involved in, TAS PMID:10380929; IEA; IBA
- PCDHA11: involved in, TAS PMID:10380929; IEA; IBA
- PCDHA2: involved in, TAS PMID:10380929; IEA; IBA
- PCDHA3 (protocadherin alpha 3): involved in, TAS PMID:10380929; IEA; IBA
- PCDHA4: involved in, TAS PMID:10380929; IEA; IBA
- PCDHA5: involved in, TAS PMID:10380929; IEA; IBA
- PCDHA6: involved in, TAS PMID:10380929; IEA; IBA
- PCDHA7: involved in, TAS PMID:10380929; IEA; IBA
- PCDHA8: involved in, TAS PMID:10380929; IEA; IBA
- PCDHAC1: involved in, TAS PMID:10380929; IEA; IBA
- PCDHAC2: involved in, TAS PMID:10380929; IEA; IBA
- PCDHB11 (protocadherin beta 11): involved in, TAS PMID:10380929; IEA; IBA
- PCDHB12: involved in, TAS PMID:10380929; IEA; IBA
- PCDHB15: involved in, TAS PMID:10380929; IEA; IBA
- PCDHB2: involved in, TAS PMID:10380929; IEA; IBA
- PCDHB3: involved in, TAS PMID:10380929; IEA; IBA
- PCDHB4: involved in, TAS PMID:10380929; IEA; IBA
- PCDHB6 (protocadherin beta 6): involved in, TAS PMID:10380929; IEA; IBA
- PCDHGB4: involved in, TAS PMID:9199196; IEA; IBA
- PKP1: involved in, NAS PMID:10852826
- PLXNC1: involved in, TAS PMID:9586637
- PNN: involved in, TAS PMID:8922384
- POSTN: involved in, IDA PMID:12235007; IEA
- PPFIBP1: involved in, TAS PMID:9624153
- PRKX: involved in, IMP PMID:21684272; IBA; IEA
- PSTPIP1: involved in, TAS PMID:9857189
- PTPRF: involved in, TAS PMID:7665159
- PTPRK: involved in, IMP PMID:15899872
- PTPRT: involved in, NAS PMID:16973135
- PTPRU: involved in, NAS PMID:8700514
- PXN: involved in, NAS PMID:10840040
- RAC1: involved in, TAS PMID:9572733
- RND3: involved in, TAS PMID:9531558
- ROBO1: involved in, TAS PMID:9608531
- RS1 (retinoschisin 1): involved in, TAS PMID:9326935
- S1PR1: involved in, TAS PMID:10555146; TAS PMID:9488656
- SELL: involved in, TAS PMID:10747985; IEA
- SELP: involved in, TAS PMID:2466574; IEA
- SELPLG: involved in, TAS PMID:7505206
- SEMA4D: involved in, TAS PMID:8876214
- SEMA5A: involved in, TAS PMID:9049630
- SH2D3C: involved in, NAS PMID:12432078
- SIRPA: involved in, TAS PMID:9070220
- SLAMF7: involved in, NAS PMID:11802771
- SLURP1: involved in, TAS PMID:14506129
- SORBS3 (sorbin and SH3 domain containing 3): involved in, TAS PMID:9885244; IEA
- SPECC1L (sperm antigen with calponin homology and coiled-coil domains 1 like): acts upstream of or within, IDA PMID:21703590
- SPOCK1: involved in, NAS PMID:8389704
- SPP1: involved in, IDA PMID:25839998; IEA; IBA
- SSPN (sarcospan): involved in, TAS PMID:9395445
- STAB1: involved in, NAS PMID:12077138; IEA
- STAB2: involved in, NAS PMID:12077138; IEA
- TGFB1I1: involved in, TAS PMID:9422762
- THBS1: involved in, NAS PMID:9304800; IEA
- THEMIS2: involved in, TAS PMID:9563507
- TINAG (tubulointerstitial nephritis antigen): involved in, IDA PMID:8770961
- TLN2: involved in, NAS PMID:11907066; IEA
- TM9SF4: involved in, IMP PMID:25961573
- TNC: involved in, TAS PMID:1704365
- TNR: involved in, NAS PMID:8940128
- TOR1A: involved in, IMP PMID:16361107
- TPBG (trophoblast glycoprotein): involved in, NAS PMID:10366710
- TROAP: involved in, TAS PMID:7758945
- TYRO3: involved in, NAS PMID:8108112
- VCAM1: involved in, IDA PMID:16809613; IEA
- VCAN: involved in, TAS PMID:2583089; IEA
- VCL: involved in, TAS PMID:15501673; IEA; IBA
- VTN (vitronectin): involved in, TAS PMID:2418831
- VWF: involved in, IDA PMID:10764791

Genes annotated directly: involved in, IEA (86):
ITGA10 SUSD5 NCAM2 ITGA7 ITGA1 DSG4 THBS2 FAT2 CDH20 PCDH8 RPSA CDH22 ICAM2 CELSR2 LYVE1 ITGAE NECTIN4 CDH18 ICAM4 CD34 RPSA2 CTNNAL1 CDH10 COMP ITGA3
CDH5 TNFAIP6 HAPLN3 BCAN CELSR3 ITGAD JAM3 TLN1 CDH9 F11R CDH7 DSC1 CD24 ITGA4 CDH1 CDH12 FAT4 CDH19 NCAN CTNNA3 HAPLN1 ICAM3 CD2 ITGA6 CDHR2
DAG1 DCHS1 THBS3 CTNNA2 ICAM5 ACAN KITLG CDH23 CDH13 DCHS2 CIROP THY1 JUP PECAM1 CDH26 HAPLN2 ITGA2B THBS4 LMLN DSG1 PARVA ITGA8 PCDH12 CD4 NECTIN3
ADGRL3 PARVB DSG3 PARVG MXRA8 FAT3 CELSR1 SELE EMB HAPLN4 CDH24

Genes annotated directly: involved in, IEA; IBA (48):
PCDHB1, PCDHB16, PCDHGC5, PCDHB18P, CDHR1, NINJ2, PCDHGA10, PCDHA12, PCDHGB2, PCDHGA4, PCDHGA2, PCDH10, PCDHGA9, PCDHB9, PCDHGA5, PCDHA9, PCDHGA3, PCDH7, PCDHGB1, PCDH11Y, PCDH17, PCDHGA8, PCDHGC3, PCDH1, PCDHGC4,
PCDHGA12, PCDH20, PCDH9, PCDHB14, PCDH15, PCDHGA7, PCDH11X, PCDHB8, PCDHGB5, PCDHA13, PCDHB5, PCDH19, PCDHGB6, PCDHB7, PCDHGB3, CDHR4, PCDHB13, PCDHGA11, PCDHB10, PCDHGA6, PCDHGA1, PCDH18, PCDHGB7

Genes annotated directly: involved in, ISS; IEA (5):
- PXDN (peroxidasin)
- CYP1B1 (cytochrome P450 family 1 subfamily B member 1)
- RHOB (ras homolog family member B)
- FARP2 (FERM, ARH/RhoGEF and pleckstrin domain protein 2)
- IZUMO1R (IZUMO1 receptor, JUNO)

Genes annotated directly: involved in, IBA (36):
- ADAM18 (ADAM metallopeptidase domain 18)
- ADAM2 (ADAM metallopeptidase domain 2)
- ADAM32 (ADAM metallopeptidase domain 32)
- ANXA2 (annexin A2)
- ANXA2P2 (annexin A2 pseudogene 2)
- ANXA9 (annexin A9)
- CCN1 (cellular communication network factor 1)
- CCN2 (cellular communication network factor 2)
- CCN3 (cellular communication network factor 3)
- CCN4 (cellular communication network factor 4)
- CCN5 (cellular communication network factor 5)
- CCN6 (cellular communication network factor 6)
- CLDN11 (claudin 11)
- CLDN3 (claudin 3)
- CLDN6 (claudin 6)
- CLDN9 (claudin 9)
- DPT (dermatopontin)
- FER (FER tyrosine kinase)
- FES (FES proto-oncogene, tyrosine kinase)
- GPNMB (glycoprotein nmb)
- PARD3
- PARD3B
- PDPN (podoplanin)
- SIGLEC10 (sialic acid binding Ig like lectin 10)
- SIGLEC11 (sialic acid binding Ig like lectin 11)
- SIGLEC12 (sialic acid binding Ig like lectin 12)
- SIGLEC14 (sialic acid binding Ig like lectin 14)
- SIGLEC16 (sialic acid binding Ig like lectin 16 (gene/pseudogene))
- SIGLEC5 (sialic acid binding Ig like lectin 5)
- SIGLEC6 (sialic acid binding Ig like lectin 6)
- SIGLEC7 (sialic acid binding Ig like lectin 7)
- SIGLEC8 (sialic acid binding Ig like lectin 8)
- SIGLEC9 (sialic acid binding Ig like lectin 9)
- SPON1 (spondin 1)
- SPON2 (spondin 2)
- SRC (SRC proto-oncogene, non-receptor tyrosine kinase)

Genes annotated directly: involved in, ISS (4):
- CEACAM1
- RGMB (repulsive guidance molecule BMP co-receptor b)
- HES5 (hes family bHLH transcription factor 5)
- TNXB (tenascin XB)

Complexes and other annotated entities (3):
- Collagen type VII trimer: involved in, NAS PMID:29853175
- BCAR1-CRK-SH2D3C, focal adhesion regulator complex: involved in, NAS PMID:12432078
- Multimerin-2 complex: involved in, NAS PMID:22020326

GO term: cell adhesion
The attachment of a cell, either to another cell or to an underlying substrate such as the extracellular matrix, via cell adhesion molecules.
Identifier: GO:0007155
Parent terms: is a cellular process
Child terms with annotated genes: cell-substrate adhesion (163); cell adhesion mediated by integrin (39); cell adhesion involved in heart morphogenesis (5); cell-cell adhesion (526); cell adhesion involved in sprouting angiogenesis (1)
